# protein C-terminal S-isoprenylcysteine carboxyl O-methyltransferase activity

Organism: Bos taurus
Source: Gene Ontology annotations
Aspect: molecular function
Evidence codes: IEA electronic annotation

Catalysis of the reaction: S-adenosyl-L-methionine + protein C-terminal S-farnesyl-L-cysteine = S-adenosyl-L-homocysteine + protein C-terminal S-farnesyl-L-cysteine methyl ester.

Genes annotated directly (1):
- ICMT (isoprenylcysteine carboxyl methyltransferase): enables, IEA

Identifier: GO:0004671
Synonyms: protein-S-isoprenylcysteine O-methyltransferase activity
Parent terms: is a protein C-terminal carboxyl O-methyltransferase activity; is a S-adenosylmethionine-dependent methyltransferase activity
